long QT syndrome 10
Xenopus tropicalis, Alliance of Genome Resources disease annotations

A long QT syndrome that has material basis in dominant inheritance of mutation in the SCN4B gene on chromosome 11q23.3.

Identifier: DOID:0110651
Synonyms: LQT10; SCN4B-RELATED CONDITION
Parent terms: is a autosomal dominant disease; is a long QT syndrome
Evidence codes: IEA electronic annotation

Associated genes (1):
- scn4b (sodium voltage-gated channel beta subunit 4): implicated via orthology, IEA based on SCN4B (Hsa)
